Organism: Homo sapiens
Source: Harmonizome dataset Reactome Pathways 2014
Set type: pathway

Genes (216):
PTPN11, RPS6KA1, TRHR, FFAR2, ADRA1B, GNG13, LPAR1, TRPC3, DGKI, GHSR, RGS19, PROKR2, TACR1, NMUR2, GNG10, ADRA1A, DGKG, P2RY1, DGKZ, PROKR1, QRFPR, PRKCD, GPR4, TACR3, NPFFR2,
DGKK, HCRTR2, TYK2, GNG12, GNG11, MAPK3, EDNRB, GCGR, HRAS, KALRN, MLN, GNGT2, OXT, RPS6KA3, CREB1, CYSLTR1, NTSR1, GNG8, GNB2, CASR, UTS2B, ADRA1D, F2RL1, GNB3, GPRC6A,
GRM1, AGTR1, NRAS, PTGER1, GNB1, GNG5, ITPR1, DGKD, RGS18, LPAR4, PIK3R3, DAGLA, LPAR2, BRS3, PTGFR, YWHAB, MCHR2, HTR2B, NTSR2, CHRM5, GPR68, GRP, GPR132, GNRHR, PROK1,
NMB, AGT, HTR2A, TRPC6, GNG4, FPR2, CYSLTR2, DGKB, IL6, XCL1, MLNR, PLCB2, HCRTR1, GNB5, CHRM1, PRKCQ, TAC3, SAA1, RPS6KA2, AVP, LTB4R2, TRIO, UTS2R, PIK3R1, EDNRA,
GNB4, SOS1, APP, OXTR, PTAFR, IL6R, CDK1, MMP3, RGS2, GCG, PLCB1, LPAR5, GNA14, EDN1, AVPR1A, BDKRB1, MAPK1, PRKCH, PRKCE, GRK5, DGKA, CCKBR, F2RL2, P2RY2, RASGRP1,
NPS, LPAR6, P2RY11, IL6ST, ANXA1, GNG7, NMU, UTS2, HBEGF, NTS, EDN3, BDKRB2, GNAQ, GNGT1, NMUR1, PROK2, GNRH2, FFAR3, RGS21, KNG1, TRPC7, RASGRP2, JAK1, MCHR1, TACR2,
GNG2, PIK3CA, XCR1, EDN2, GAST, TAC1, LPAR3, MAPK7, MAP2K2, PRKCA, HCRT, NMS, GRB2, DGKH, GNG3, MAP2K1, GHRL, ITPR3, GNRHR2, TRH, PIK3R2, FFAR1, P2RY6, PLCB4, GRPR,
PMCH, NPSR1, JAK2, GNRH1, QRFP, F2, NMBR, GNA11, P2RY10, NPFFR1, F2R, GRK2, GNA15, GPR65, HTR2C, MGLL, F2RL3, ITPR2, LTB4R, KRAS, CCL23, DGKE, NPFF, DGKQ, PLCB3,
CHRM3, TBXA2R, CCKAR, HRH1, DAGLB, CCK, AVPR1B, GPR17, EGFR, KISS1, OPN4, GRM5, KISS1R, RAF1, ARHGEF25, XCL2

Set: Gastrin-CREB signalling pathway via PKC and MAPK
Link: http://www.reactome.org/PathwayBrowser/#/R-HSA-881907
